POM121 (Homo sapiens): relations recorded in curated interaction databases

POM121 interacts with AGR2 (IntAct/BioGRID/HPRD) [PMID 16189514, 25416956, 32296183]; AHCTF1 (IntAct) [PMID 24315095]; AHSA1 (BioGRID) [PMID 26693507]; AP1B1 (IntAct/BioGRID) [PMID 32296183]; AP2B1 (IntAct/BioGRID/HPRD) [PMID 16189514, 32296183]; APC (IntAct/BioGRID) [PMID 20936779]; ASGR2 (BioGRID) [PMID 26186194]; ATXN1 (IntAct/BioGRID/HPRD) [PMID 16713569, 32814053]; B4GAT1 (BioGRID) [PMID 33961781]; BOLL (IntAct/BioGRID) [PMID 32296183]; BRCA1 (BioGRID) [PMID 25184681]; BSCL2 (IntAct/BioGRID) [PMID 26186194, 28514442, 33961781]; BSND (BioGRID) [PMID 33961781]; BTNL9 (BioGRID) [PMID 33961781]; C3orf52 (BioGRID) [PMID 33961781]; CAMK2B (BioGRID) [PMID 33961781]; CAMK2D (BioGRID) [PMID 33961781]; CCDC57 (IntAct/BioGRID) [PMID 32296183]; CCL3 (BioGRID) [PMID 33961781]; CCNF (BioGRID) [PMID 36114006]; CDH5 (IntAct/BioGRID) [PMID 28514442, 33961781]; CEACAM6 (IntAct/BioGRID) [PMID 32296183]; CEP55 (IntAct/BioGRID/HPRD) [PMID 16189514]; CEP76 (IntAct/BioGRID) [PMID 25416956, 32296183]; CERT1 (IntAct/BioGRID/HPRD) [PMID 16189514].
POM121 interacts with CGRRF1 (BioGRID) [PMID 26186194]; CHRNA9 (IntAct/BioGRID) [PMID 26186194, 28514442, 33961781]; CHRNB1 (BioGRID) [PMID 33961781]; CHRNB2 (BioGRID) [PMID 33961781]; CLDN3 (HPRD) [PMID 16169070]; COG6 (IntAct/BioGRID) [PMID 32296183]; CTDSP2 (IntAct/BioGRID) [PMID 26186194, 28514442, 33961781]; CTLA4 (BioGRID) [PMID 33961781]; DGCR2 (BioGRID) [PMID 33961781]; DKK3 (BioGRID) [PMID 33961781]; DLK1 (BioGRID) [PMID 26186194]; DYRK1A (IntAct/BioGRID) [PMID 26949739]; EFNB2 (BioGRID) [PMID 26186194]; EMD (BioGRID) [PMID 34079125]; ESR2 (IntAct) [PMID 21182203]; EVA1B (BioGRID) [PMID 33961781]; EVA1C (BioGRID) [PMID 26186194]; FAM168B (IntAct/BioGRID) [PMID 32296183]; FBLN5 (BioGRID) [PMID 33961781]; FHL3 (BioGRID) [PMID 33961781]; FMOD (BioGRID) [PMID 33961781]; FXR2 (IntAct/BioGRID) [PMID 21516116, 25416956]; G3BP2 (IntAct/BioGRID) [PMID 26186194, 28514442, 33961781]; GFAP (IntAct/BioGRID/HPRD) [PMID 16189514]; GOLGA2 (IntAct/BioGRID/HPRD) [PMID 16189514, 32296183].
POM121 interacts with GRIA2 (IntAct/BioGRID) [PMID 26496610]; GYG1 (IntAct/BioGRID/HPRD) [PMID 16189514]; HELZ (IntAct/BioGRID) [PMID 27173435]; HFE (BioGRID) [PMID 33961781]; HLA-DPA1 (IntAct/BioGRID) [PMID 26186194, 28514442, 33961781]; HLA-DQA1 (BioGRID) [PMID 33961781]; HLA-DRB1 (BioGRID) [PMID 33961781]; HNF4A (BIND) [PMID 14988562]; HOMER3 (IntAct/BioGRID) [PMID 25416956, 32296183]; IGF2BP3 (BioGRID) [PMID 35031058]; IL20RB (IntAct/BioGRID) [PMID 26186194, 28514442, 33961781]; IPO5 (BioGRID) [PMID 33961781]; JMJD7 (IntAct/BioGRID) [PMID 32296183]; JPH4 (IntAct/BioGRID) [PMID 28514442, 33961781]; KCNA2 (BioGRID) [PMID 33961781]; KCNA4 (BioGRID) [PMID 33961781]; KCNE3 (BioGRID) [PMID 33961781]; KLRG2 (IntAct/BioGRID) [PMID 28514442, 33961781]; KPNA2 (BioGRID) [PMID 35271311]; KPNA3 (BioGRID) [PMID 33961781, 35271311]; KPNA4 (BioGRID) [PMID 33961781, 35271311]; KPNA5 (IntAct) [PMID 22810585]; KPNA6 (IntAct/BioGRID) [PMID 32296183]; KPNB1 (BioGRID) [PMID 33961781, 35271311]; LDLRAD1 (BioGRID) [PMID 33961781].
POM121 interacts with LMBR1L (BioGRID) [PMID 31073040]; LMNA (IntAct/BioGRID) [PMID 22412018, 24927568, 29568061, 32344865, 34079125]; LMNB1 (BioGRID) [PMID 34079125]; LPXN (IntAct/BioGRID/HPRD) [PMID 16189514, 32296183]; LRP3 (BioGRID) [PMID 33961781]; LTBR (IntAct/BioGRID) [PMID 26186194, 28514442, 33961781]; MAD2L2 (IntAct) [PMID 29656893]; MAGED1 (IntAct/BioGRID) [PMID 32296183]; MAMDC4 (BioGRID) [PMID 33961781]; MANSC1 (BioGRID) [PMID 33961781]; MARF1 (IntAct/BioGRID) [PMID 27173435]; MORN5 (IntAct/BioGRID) [PMID 32296183]; MPPE1 (BioGRID) [PMID 33961781]; NFKBIA (IntAct/BioGRID/HPRD) [PMID 16189514, 32296183]; NUP107 (IntAct) [PMID 24315095]; NUP133 (IntAct/BioGRID) [PMID 24315095, 24927568]; NUP153 (IntAct/BioGRID) [PMID 26496610]; NUP155 (IntAct/BioGRID) [PMID 24315095, 34079125]; NUP160 (IntAct/BioGRID) [PMID 24315095, 24927568]; NUP188 (IntAct) [PMID 24315095]; NUP205 (IntAct) [PMID 24315095]; NUP35 (IntAct/BioGRID) [PMID 24315095, 24927568, 32344865]; NUP43 (IntAct/BioGRID) [PMID 24315095, 24927568, 32344865]; NUP50 (BioGRID) [PMID 34079125]; NUP54 (IntAct) [PMID 27194810].
POM121 interacts with NUP62 (IntAct) [PMID 24315095]; NUP85 (IntAct/BioGRID) [PMID 24315095, 24927568]; NUP88 (IntAct) [PMID 24315095]; NUP93 (IntAct) [PMID 24315095]; NXF1 (BioGRID) [PMID 29395067]; OBSL1 (BioGRID) [PMID 24711643]; OPALIN (BioGRID) [PMID 33961781]; OTUD6A (IntAct/BioGRID) [PMID 32296183]; PAN2 (IntAct/BioGRID) [PMID 27173435]; PAXIP1 (IntAct/BioGRID) [PMID 25416956]; PCDHB16 (IntAct/BioGRID) [PMID 28514442, 33961781]; PCDHB3 (BioGRID) [PMID 33961781]; PCDHGA4 (BioGRID) [PMID 33961781]; PCDHGB4 (BioGRID) [PMID 33961781]; PCDHGB5 (BioGRID) [PMID 33961781]; PCDHGC4 (BioGRID) [PMID 33961781]; PIGH (BioGRID) [PMID 33961781]; PRMT2 (IntAct/BioGRID) [PMID 26186194, 28514442, 33961781]; RANBP2 (IntAct) [PMID 24315095]; RBPMS (IntAct/BioGRID/HPRD) [PMID 16189514, 25416956]; RNF43 (BioGRID) [PMID 34702444]; SCAP (BioGRID) [PMID 33961781]; SEC13 (IntAct) [PMID 27194810]; SEC61B (BioGRID) [PMID 34079125]; SEH1L (IntAct) [PMID 24315095].
POM121 interacts with SFTPC (BioGRID) [PMID 33961781]; SH3KBP1 (BioGRID) [PMID 19531213]; SHISA3 (BioGRID) [PMID 33961781]; SIRT6 (BioGRID) [PMID 34244565]; SLC16A11 (IntAct) [PMID 28666119]; SLC39A12 (IntAct/BioGRID) [PMID 28514442, 33961781]; SNRNP40 (BioGRID) [PMID 37689310]; SOWAHA (IntAct/BioGRID) [PMID 27173435]; SPAG5 (IntAct/BioGRID) [PMID 32296183]; SPINT2 (IntAct/BioGRID) [PMID 26186194, 28514442, 33961781]; STAT3 (IntAct/BioGRID) [PMID 32296183]; TEX11 (IntAct/BioGRID/HPRD) [PMID 16189514, 25416956]; TEX28 (IntAct/BioGRID) [PMID 28514442, 33961781]; TEX28P1 (IntAct/BioGRID) [PMID 28514442, 33961781]; TEX28P2 (IntAct/BioGRID) [PMID 28514442, 33961781]; TFIP11 (IntAct/BioGRID) [PMID 32296183]; TIPARP (BioGRID) [PMID 35439318]; TLE3 (BioGRID) [PMID 37689310]; TMED7 (BioGRID) [PMID 33961781]; TMEM130 (BioGRID) [PMID 33961781]; TMEM169 (BioGRID) [PMID 33961781]; TOX3 (BioGRID) [PMID 32296183]; TRAF2 (IntAct/BioGRID) [PMID 32296183]; TRAF3 (IntAct/BioGRID) [PMID 32296183]; TRIM23 (IntAct/BioGRID/HPRD) [PMID 16189514, 32296183].
POM121 interacts with TRIM25 (IntAct/BioGRID) [PMID 23853584, 29117863]; TRIM27 (IntAct/BioGRID) [PMID 32296183]; TRIM49 (IntAct/BioGRID) [PMID 32296183]; TRIM67 (BioGRID) [PMID 36215168]; TRIP6 (IntAct/BioGRID/HPRD) [PMID 16189514, 32296183]; TSPAN15 (BioGRID) [PMID 33961781]; TTYH1 (BioGRID) [PMID 33961781]; UBQLN2 (IntAct/BioGRID) [PMID 32296183]; UNC5CL (IntAct/BioGRID) [PMID 28514442, 33961781]; WRAP53 (BioGRID) [PMID 33961781]; ZMYND12 (IntAct/BioGRID) [PMID 32296183]; ZNRF4 (IntAct/BioGRID) [PMID 28514442, 33961781].
POM121 is in a complex with AAAS (IntAct) [PMID 12791264, 14681455, 23090414, 24315095, 26416747, 27016207 and 3 more]; AHCTF1 (IntAct) [PMID 12791264, 14681455, 23090414, 24315095, 26416747, 27016207 and 3 more]; GLE1 (IntAct) [PMID 12791264, 14681455, 23090414, 24315095, 26416747, 27016207 and 3 more]; NDC1 (IntAct) [PMID 12791264, 14681455, 23090414, 24315095, 26416747, 27016207 and 3 more]; NUP107 (IntAct) [PMID 12791264, 14681455, 23090414, 24315095, 26416747, 27016207 and 3 more]; NUP133 (IntAct) [PMID 12791264, 14681455, 23090414, 24315095, 26416747, 27016207 and 3 more]; NUP153 (IntAct) [PMID 12791264, 14681455, 23090414, 24315095, 26416747, 27016207 and 3 more]; NUP155 (IntAct) [PMID 12791264, 14681455, 23090414, 24315095, 26416747, 27016207 and 3 more]; NUP160 (IntAct) [PMID 12791264, 14681455, 23090414, 24315095, 26416747, 27016207 and 3 more]; NUP188 (IntAct) [PMID 12791264, 14681455, 23090414, 24315095, 26416747, 27016207 and 3 more]; NUP205 (IntAct) [PMID 12791264, 14681455, 23090414, 24315095, 26416747, 27016207 and 3 more]; NUP210 (IntAct) [PMID 12791264, 14681455, 23090414, 24315095, 26416747, 27016207 and 3 more]; NUP214 (IntAct) [PMID 12791264, 14681455, 23090414, 24315095, 26416747, 27016207 and 3 more]; NUP35 (IntAct) [PMID 12791264, 14681455, 23090414, 24315095, 26416747, 27016207 and 3 more]; NUP37 (IntAct) [PMID 12791264, 14681455, 23090414, 24315095, 26416747, 27016207 and 3 more]; NUP42 (IntAct) [PMID 12791264, 14681455, 23090414, 24315095, 26416747, 27016207 and 3 more]; NUP43 (IntAct) [PMID 12791264, 14681455, 23090414, 24315095, 26416747, 27016207 and 3 more]; NUP50 (IntAct) [PMID 12791264, 14681455, 23090414, 24315095, 26416747, 27016207 and 3 more]; NUP54 (IntAct) [PMID 12791264, 14681455, 23090414, 24315095, 26416747, 27016207 and 3 more]; NUP58 (IntAct) [PMID 12791264, 14681455, 23090414, 24315095, 26416747, 27016207 and 3 more]; NUP62 (IntAct) [PMID 12791264, 14681455, 23090414, 24315095, 26416747, 27016207 and 3 more]; NUP85 (IntAct) [PMID 12791264, 14681455, 23090414, 24315095, 26416747, 27016207 and 3 more]; NUP88 (IntAct) [PMID 12791264, 14681455, 23090414, 24315095, 26416747, 27016207 and 3 more]; NUP93 (IntAct) [PMID 12791264, 14681455, 23090414, 24315095, 26416747, 27016207 and 3 more]; RAE1 (IntAct) [PMID 12791264, 14681455, 23090414, 24315095, 26416747, 27016207 and 3 more].
POM121 is in a complex with RANBP2 (IntAct) [PMID 12791264, 14681455, 23090414, 24315095, 26416747, 27016207 and 3 more]; SEC13 (IntAct) [PMID 12791264, 14681455, 23090414, 24315095, 26416747, 27016207 and 3 more]; SEH1L (IntAct) [PMID 12791264, 14681455, 23090414, 24315095, 26416747, 27016207 and 3 more]; TPR (IntAct) [PMID 12791264, 14681455, 23090414, 24315095, 26416747, 27016207 and 3 more].